# homologous chromosome pairing at meiosis

Organism: Gallus gallus
Source: Gene Ontology annotations
Aspect: biological process
Evidence codes: IBA biological aspect of ancestor; IEA electronic annotation

The meiotic cell cycle process where side by side pairing and physical juxtaposition of homologous chromosomes is created during meiotic prophase. Homologous chromosome pairing begins when the chromosome arms begin to pair from the clustered telomeres and ends when synaptonemal complex or linear element assembly is complete.

Genes annotated directly (2):
- PSMC3IP (PSMC3 interacting protein): involved in, IBA; IEA
- TERB1 (telomere repeat binding bouquet formation protein 1): involved in, IBA; IEA

Genes annotated directly: involved in, IBA (7):
A0A8V0XNL9, CCDC36, FANCD2, MAJIN, MEI4, NAIF1, RNF212

Genes annotated directly: involved in, IEA (6):
A0A8V0ZMC9 DMC1 FBXO47 MND1 SPATA22 SYCP1

Further genes annotated to more specific terms (10):
- A0A8V0XL70
- C1orf146 (C1orf146 homolog)
- HORMAD1 (HORMA domain containing 1)
- HORMAD2 (HORMA domain containing 2)
- MEIOC (meiosis specific with coiled-coil domain)
- SHOC1 (shortage in chiasmata 1)
- SYCE2 (synaptonemal complex central element protein 2)
- SYCE3 (synaptonemal complex central element protein 3)
- TEX11 (testis expressed 11)
- TRIP13 (thyroid hormone receptor interactor 13)

Identifier: GO:0007129
Parent terms: is a chromosome organization involved in meiotic cell cycle; part of homologous chromosome segregation
Child terms with annotated genes: synaptonemal complex assembly (10); chiasma assembly (2)
